Organism: Mus musculus
Source: Alliance of Genome Resources disease annotations (part 1 of 2)
Evidence codes: IEA electronic annotation; TAS traceable author statement

Associated genes (491):
- Nucb2: marker via orthology, IEA based on NUCB2 (Hsa), Nucb2 (Rno)
- Ctsm: marker via orthology, IEA based on CTSL (Hsa)
- Tgfbr2: marker via orthology, IEA based on Tgfbr2 (Rno)
- Aff3: implicated via orthology, IEA based on lilli (Dme)
- Srebf1: marker via orthology, IEA based on Srebf1 (Rno) | implicated via orthology, IEA based on SREBF1 (Hsa)
- Cdkal1 (CDK5 regulatory subunit associated protein 1-like 1): implicated, TAS (Cdkal1<tm1.1Tomik>) PMID:21841312 | implicated via orthology, IEA based on CDKAL1 (Hsa)
- Fuca1: marker via orthology, IEA based on FUCA1 (Hsa)
- Kcnmb1: marker via orthology, IEA based on Kcnmb1 (Rno)
- Cckar (cholecystokinin A receptor): implicated via orthology, IEA based on Cckar (Rno)
- Prkce (protein kinase C, epsilon): marker via orthology, IEA based on Prkce (Rno)
- Frzb: marker via orthology, IEA based on FRZB (Hsa)
- Igf2bp2: implicated via orthology, IEA based on IGF2BP2 (Hsa)
- Hbb-b1: implicated via orthology, IEA based on HBB (Hsa), Hbb-b1 (Rno)
- Ccl2: marker via orthology, IEA based on Ccl2 (Rno)
- Apoc2l: marker via orthology, IEA based on APOC2 (Hsa)
- Col3a1: marker via orthology, IEA based on Col3a1 (Rno)
- Ccr2: marker via orthology, IEA based on CCR2 (Hsa)
- Apoa2: marker via orthology, IEA based on APOA2 (Hsa)
- mt-Co2: marker via orthology, IEA based on Mt-co2 (Rno)
- Cdk7: implicated via orthology, IEA based on KIN28 (Sce)
- Inppl1: implicated via orthology, IEA based on INPPL1 (Hsa)
- Ogg1: marker via orthology, IEA based on OGG1 (Hsa)
- Serpina12: implicated via orthology, IEA based on Serpina12 (Rno)
- Ppp2ca: marker via orthology, IEA based on Ppp2ca (Rno)
- Cyp2c37 (cytochrome P450, family 2. subfamily c, polypeptide 37): implicated via orthology, IEA based on CYP2C9 (Hsa)
- Arnt: marker via orthology, IEA based on ARNT (Hsa)
- Nr1h3: marker via orthology, IEA based on NR1H3 (Hsa)
- Rheb: implicated via orthology, IEA based on Rheb (Dme)
- Nog: marker via orthology, IEA based on Nog (Rno)
- Ctsb: marker via orthology, IEA based on CTSB (Hsa)
- Gal: marker via orthology, IEA based on GAL (Hsa)
- Cnr1: implicated via orthology, IEA based on CNR1 (Hsa)
- Prkcz: marker via orthology, IEA based on Prkcz (Rno)
- Serpine1: implicated via orthology, IEA based on SERPINE1 (Hsa), Serpine1 (Rno)
- Glis1: implicated via orthology, IEA based on lmd (Dme)
- Bad: marker via orthology, IEA based on Bad (Rno)
- Vwf: marker via orthology, IEA based on VWF (Hsa)
- Lipe: marker via orthology, IEA based on LIPE (Hsa)
- Cyp2c50: implicated via orthology, IEA based on CYP2C9 (Hsa)
- Syt7: marker via orthology, IEA based on SYT7 (Hsa)
- Neurog3: implicated via orthology, IEA based on NEUROG3 (Hsa)
- Mtor: implicated via orthology, IEA based on MTOR (Hsa) | marker via orthology, IEA based on Mtor (Rno)
- F9: marker via orthology, IEA based on F9 (Hsa)
- G6pdx: marker via orthology, IEA based on G6PD (Hsa)
- Thbd: marker via orthology, IEA based on THBD (Hsa), Thbd (Rno); IEA based on THBD (Hsa)
- Kif6: implicated via orthology, IEA based on KIF6 (Hsa)
- Cp: marker via orthology, IEA based on CP (Hsa)
- Glis3: implicated via orthology, IEA based on lmd (Dme)
- Cpt1a: marker via orthology, IEA based on Cpt1a (Rno)
- Fto: marker via orthology, IEA based on FTO (Hsa), Fto (Rno) | implicated via orthology, IEA based on FTO (Hsa)
- Sorbs1: implicated via orthology, IEA based on SORBS1 (Hsa)
- Ada: marker via orthology, IEA based on ADA (Hsa)
- Hmgcr: implicated via orthology, IEA based on HMGCR (Hsa), Hmgcr (Rno)
- Gfpt2: implicated via orthology, IEA based on GFPT2 (Hsa)
- Rrad: implicated via orthology, IEA based on RRAD (Hsa)
- Igf1r: marker via orthology, IEA based on Igf1r (Rno) | implicated via orthology, IEA based on IGF1R (Hsa), InR (Dme)
- Gck: implicated, TAS (Gck<tm1Tka>) PMID:8530440 | implicated via orthology, IEA based on GCK (Hsa), Gck (Rno)
- Insr: implicated via orthology, IEA based on INSR (Hsa), InR (Dme), Insr (Rno) | marker via orthology, IEA based on Insr (Rno)
- Casp12: marker via orthology, IEA based on Casp12 (Rno)
- Apoe: marker via orthology, IEA based on APOE (Hsa)
- Slc2a2: implicated, TAS (Slc2a2<tm1Thor>) PMID:9354799 | implicated via orthology, IEA based on SLC2A2 (Hsa)
- Axl: implicated via orthology, IEA based on AXL (Hsa)
- Agtr2: marker via orthology, IEA based on Agtr2 (Rno)
- Acp1: implicated via orthology, IEA based on ACP1 (Hsa)
- Ins1: implicated via orthology, IEA based on INS (Hsa)
- Gckr (glucokinase regulatory protein): implicated via orthology, IEA based on GCKR (Hsa)
- Plat: implicated via orthology, IEA based on PLAT (Hsa) | marker via orthology, IEA based on PLAT (Hsa), Plat (Rno)
- Gstp1: implicated via orthology, IEA based on GSTP1 (Hsa)
- mt-Cytb: marker via orthology, IEA based on Mt-cyb (Rno)
- Nr1d1: marker via orthology, IEA based on Nr1d1 (Rno)
- Mir146b: marker via orthology, IEA based on MIR146B (Hsa)
- Mmp2: marker via orthology, IEA based on MMP2 (Hsa)
- Apoc1: marker via orthology, IEA based on APOC1 (Hsa)
- Ppargc1b: implicated via orthology, IEA based on PPARGC1B (Hsa)
- Kdr: marker via orthology, IEA based on KDR (Hsa)
- Hnf4a: marker via orthology, IEA based on Hnf4a (Rno) | implicated via orthology, IEA based on HNF4A (Hsa)
- Oxct1: marker via orthology, IEA based on Oxct1 (Rno)
- Capn10: implicated via orthology, IEA based on CAPN10 (Hsa), Capn10 (Rno)
- G6pc1: marker via orthology, IEA based on G6PC1 (Hsa) | implicated via orthology, IEA based on G6pc1 (Rno)
- Hk2 (hexokinase 2): implicated via orthology, IEA based on HK2 (Hsa)
- Igf2r: implicated via orthology, IEA based on IGF2R (Hsa)
- Cd36: implicated via orthology, IEA based on CD36 (Hsa) | marker via orthology, IEA based on CD36 (Hsa), Cd36 (Rno)
- Foxc2: implicated via orthology, IEA based on FOXC2 (Hsa)
- Mir29b-1: marker via orthology, IEA based on MIR29B1 (Hsa)
- Akr1b1: implicated via orthology, IEA based on AKR1B1 (Hsa)
- Cdk4: implicated via orthology, IEA based on CDK4 (Hsa)
- Adra2b: implicated via orthology, IEA based on ADRA2B (Hsa)
- Usf1: implicated via orthology, IEA based on USF1 (Hsa)
- Ide: implicated via orthology, IEA based on IDE (Hsa), Ide (Rno)
- Cartpt (CART prepropeptide): marker via orthology, IEA based on CARTPT (Hsa), Cartpt (Rno)
- Epas1: marker via orthology, IEA based on Epas1 (Rno)
- Srebf2: implicated via orthology, IEA based on SREBF2 (Hsa)
- Pln: marker via orthology, IEA based on Pln (Rno)
- Dnm1l: marker via orthology, IEA based on Dnm1l (Rno)
- Snap25: implicated, TAS (Snap25<tm1.1Bark>) PMID:26195742
- Npy: implicated via orthology, IEA based on NPY (Hsa)
- Igfbp3: implicated via orthology, IEA based on IGFBP3 (Hsa)
- Sod2: implicated via orthology, IEA based on SOD2 (Hsa)
- Parl: implicated via orthology, IEA based on PARL (Hsa) | marker via orthology, IEA based on PARL (Hsa)
- Hbb-bt: implicated via orthology, IEA based on HBB (Hsa), Hbb-b1 (Rno)
- Hmox1: implicated via orthology, IEA based on HMOX1 (Hsa) | marker via orthology, IEA based on Hmox1 (Rno)
- Neurod1: implicated via orthology, IEA based on NEUROD1 (Hsa)
- Sod3: implicated via orthology, IEA based on SOD3 (Hsa)
- Sgcg: implicated via orthology, IEA based on SGCG (Hsa)
- Map1lc3a: marker via orthology, IEA based on Map1lc3a (Rno)
- Casp9: implicated via orthology, IEA based on CASP9 (Hsa)
- Cts8: marker via orthology, IEA based on CTSL (Hsa)
- Sdhb: implicated, TAS (Sdhb<tm1c(EUCOMM)Hmgu>) PMID:35472723
- Glo1 (glyoxalase 1): implicated via orthology, IEA based on GLO1 (Hsa), Glo1 (Dme)
- Angpt2: marker via orthology, IEA based on ANGPT2 (Hsa)
- Gstm3: implicated via orthology, IEA based on GSTM1 (Hsa)
- Pck1: implicated via orthology, IEA based on PCK1 (Hsa), Pck1 (Rno)
- Crem: marker via orthology, IEA based on Crem (Rno)
- Cts3: marker via orthology, IEA based on CTSL (Hsa)
- Tmem18: implicated via orthology, IEA based on Tmem18 (Dme)
- Kcnn4: marker via orthology, IEA based on Kcnn4 (Rno)
- Igf2: marker via orthology, IEA based on Igf2 (Rno)
- Mthfr: implicated via orthology, IEA based on MTHFR (Hsa)
- Mir122: marker via orthology, IEA based on MIR122 (Hsa)
- Ctsl: marker via orthology, IEA based on CTSL (Hsa)
- Zmpste24: implicated via orthology, IEA based on STE24 (Sce)
- Ucp3: implicated via orthology, IEA based on UCP3 (Hsa); IEA based on UCP3 (Hsa), Ucp3 (Rno) | marker via orthology, IEA based on UCP3 (Hsa)
- Lep: implicated, TAS (Lep<ob>) PMID:16280642 | implicated via orthology, IEA based on Lep (Rno), lepb (Dre); IEA based on LEP (Hsa)
- Mt2: implicated via orthology, IEA based on MT2A (Hsa)
- Madd: implicated, TAS (Madd<tm1Bpra>) PMID:24379354
- Tcf7l2: implicated via orthology, IEA based on TCF7L2 (Hsa); IEA based on TCF7L2 (Hsa), tcf7l2 (Dre) | marker via orthology, IEA based on TCF7L2 (Hsa), Tcf7l2 (Rno)
- Irs3: implicated via orthology, IEA based on chico (Dme)
- Uchl3: implicated via orthology, IEA based on Uch (Dme)
- Epo: marker via orthology, IEA based on EPO (Hsa)
- Gstp3: implicated via orthology, IEA based on GSTP1 (Hsa)
- Lnpep: implicated via orthology, IEA based on Lnpep (Rno) | marker via orthology, IEA based on LNPEP (Hsa)
- Pik3r1: marker via orthology, IEA based on Pik3r1 (Rno) | implicated via orthology, IEA based on PIK3R1 (Hsa)
- Il6: marker via orthology, IEA based on IL6 (Hsa), Il6 (Rno) | implicated via orthology, IEA based on IL6 (Hsa)
- Aff4: implicated via orthology, IEA based on lilli (Dme)
- Smc1a: marker via orthology, IEA based on Smc1a (Rno)
- Cyp1a1: implicated via orthology, IEA based on CYP1A1 (Hsa)
- Ucp1: implicated via orthology, IEA based on UCP1 (Hsa)
- Lta: implicated via orthology, IEA based on LTA (Hsa)
- Cxcl12: marker via orthology, IEA based on CXCL12 (Hsa)
- F3: marker via orthology, IEA based on F3 (Hsa)
- Gja1: marker via orthology, IEA based on Gja1 (Rno)
- Il1rn (interleukin 1 receptor antagonist): implicated via orthology, IEA based on IL1RN (Hsa)
- Il10: implicated via orthology, IEA based on IL10 (Hsa) | marker via orthology, IEA based on IL10 (Hsa)
- Cd38: implicated via orthology, IEA based on CD38 (Hsa) | marker via orthology, IEA based on Cd38 (Rno)
- Sod1: marker via orthology, IEA based on SOD1 (Hsa)
- Gip: implicated via orthology, IEA based on GIP (Hsa), Gip (Rno)
- Calm2: marker via orthology, IEA based on Calm1 (Rno)
- Nr3c1: implicated via orthology, IEA based on Nr3c1 (Rno)
- Sirt1: implicated via orthology, IEA based on Sirt1 (Dme), Sirt1 (Rno)
- Ets1: marker via orthology, IEA based on ETS1 (Hsa)
- Ahi1: marker via orthology, IEA based on AHI1 (Hsa)
- Ccl5: marker via orthology, IEA based on CCL5 (Hsa)
- Abca1: implicated via orthology, IEA based on ABCA1 (Hsa)
- Ppard: implicated via orthology, IEA based on PPARD (Hsa) | implicated, TAS (Ppard<tm1Dsvg>) PMID:25279796
- Cyp2e1: marker via orthology, IEA based on CYP2E1 (Hsa), Cyp2e1 (Rno)
- Hbb-b2: implicated via orthology, IEA based on HBB (Hsa), Hbb-b1 (Rno)
- Nos2: implicated via orthology, IEA based on NOS2 (Hsa) | marker via orthology, IEA based on Nos2 (Rno)
- Xrcc1 (X-ray repair complementing 1): implicated via orthology, IEA based on XRCC1 (Hsa)
- Gcgr: implicated via orthology, IEA based on GCGR (Hsa)
- Mapk1: implicated via orthology, IEA based on Mapk1 (Rno)
- Prkaa1: implicated via orthology, IEA based on Prkaa1 (Rno)
- Atp2a2: marker via orthology, IEA based on Atp2a2 (Rno)
- Casp3 (caspase 3): marker via orthology, IEA based on CASP3 (Hsa)
- Hmga1: implicated via orthology, IEA based on HMGA1 (Hsa) | implicated, TAS (Hmga1<tm1Brun>) PMID:15924147
- Nos1 (nitric oxide synthase 1, neuronal): marker via orthology, IEA based on Nos1 (Rno)
- Wfs1: implicated via orthology, IEA based on WFS1 (Hsa)
- Isl1: implicated, TAS (Isl1<tm1Limli>) PMID:38819467 | implicated via orthology, IEA based on ISL1 (Hsa) | marker via orthology, IEA based on Isl1 (Rno)
- Slc2a1: implicated via orthology, IEA based on SLC2A1 (Hsa)
- Gpt2: marker via orthology, IEA based on Gpt2 (Rno)
- Trpc6: marker via orthology, IEA based on Trpc6 (Rno)
- Scn1b: marker via orthology, IEA based on Scn1b (Rno)
- Rarres2: marker via orthology, IEA based on Rarres2 (Rno)
- Pon1: implicated via orthology, IEA based on PON1 (Hsa)
- Tnfrsf11b: marker via orthology, IEA based on TNFRSF11B (Hsa)
- Gstm1: implicated via orthology, IEA based on GSTM1 (Hsa)
- Crp: marker via orthology, IEA based on CRP (Hsa)
- Ptpn1: implicated via orthology, IEA based on PTPN1 (Hsa)
- Nr2f2: implicated via orthology, IEA based on svp (Dme)
- Gpx3: implicated via orthology, IEA based on GPX3 (Hsa)
- F8 (coagulation factor VIII): marker via orthology, IEA based on F8 (Hsa)
- Ppp1cc: implicated via orthology, IEA based on Pp1-87B (Dme)
- Hnf1a: implicated via orthology, IEA based on HNF1A (Hsa) | marker via orthology, IEA based on Hnf1a (Rno) | implicated, TAS (Hnf1a<tm1.1Ylee>) PMID:9566924
- Hspa4: marker via orthology, IEA based on HSPA4 (Hsa)
- Cpe: implicated via orthology, IEA based on CPE (Hsa)
- Ccn2: marker via orthology, IEA based on Ccn2 (Rno)
- Itga2: implicated via orthology, IEA based on ITGA2 (Hsa)
- Cyp11a1: marker via orthology, IEA based on Cyp11a1 (Rno)
- Uchl4: implicated via orthology, IEA based on Uch (Dme)
- Ar: implicated, TAS (Ar<tm1Verh>) PMID:22415878
- Lmna: implicated via orthology, IEA based on LMNA (Hsa)
- G6pd2 (glucose-6-phosphate dehydrogenase 2): marker via orthology, IEA based on G6PD (Hsa)
- Stat3: implicated via orthology, IEA based on STAT3 (Hsa)
- Htr2c: implicated, TAS (Htr2c<tm1Jul>) PMID:9771748
- Hspa1b: implicated via orthology, IEA based on HSPA1B (Hsa)
- Plaur: marker via orthology, IEA based on PLAUR (Hsa)
- Ankrd23: marker via orthology, IEA based on Ankrd23 (Rno)
- Aldob (aldolase B, fructose-bisphosphate): implicated via orthology, IEA based on ALDOB (Hsa), Aldob (Rno) | marker via orthology, IEA based on Aldob (Rno)
- Becn1: marker via orthology, IEA based on Becn1 (Rno)
- Ucp2: implicated via orthology, IEA based on UCP2 (Hsa), Ucp2 (Rno) | marker via orthology, IEA based on Ucp2 (Rno)
- Selp: marker via orthology, IEA based on SELP (Hsa)
- Timp3: marker via orthology, IEA based on TIMP3 (Hsa); IEA based on Timp3 (Rno)
- Hmga1b: implicated via orthology, IEA based on HMGA1 (Hsa)
- Apod: marker via orthology, IEA based on APOD (Hsa)
- Ppp1r3c: implicated, TAS (Ppp1r3c<tm1Ars>) PMID:12727934
- Mir155 (microRNA 155): marker via orthology, IEA based on MIR155 (Hsa)
- Pla2g7: implicated via orthology, IEA based on PLA2G7 (Hsa)
- Hsd11b2: marker via orthology, IEA based on HSD11B2 (Hsa)
- Aoc3: implicated via orthology, IEA based on Aoc3 (Rno) | marker via orthology, IEA based on AOC3 (Hsa)
- Ahsg: implicated via orthology, IEA based on AHSG (Hsa) | marker via orthology, IEA based on AHSG (Hsa)
- Vegfa: marker via orthology, IEA based on VEGFA (Hsa)
- Acot2: implicated via orthology, IEA based on Acot2 (Rno)
- Ppp1ca: implicated via orthology, IEA based on Pp1-87B (Dme)
- Casp7: marker via orthology, IEA based on Casp7 (Rno)
- Ager: marker via orthology, IEA based on Ager (Rno) | implicated via orthology, IEA based on AGER (Hsa), Ager (Rno)
- Foxm1: implicated, TAS (Foxm1<tm1Rhc>) PMID:16556734
- Mir223: marker via orthology, IEA based on MIR223 (Hsa)
- Mlxipl (MLX interacting protein-like): marker via orthology, IEA based on Mlxipl (Rno)
- Mtnr1b: implicated via orthology, IEA based on MTNR1B (Hsa) | marker via orthology, IEA based on MTNR1B (Hsa)
- Irs4: implicated via orthology, IEA based on chico (Dme)
- Grb14: implicated via orthology, IEA based on GRB14 (Hsa)
- Gpd2: implicated via orthology, IEA based on GPD2 (Hsa)
- Nampt: marker via orthology, IEA based on NAMPT (Hsa)
- Adamts9: implicated via orthology, IEA based on gon-1 (Cel)
- Adrb3: implicated via orthology, IEA based on ADRB3 (Hsa)
- Atp2a1: marker via orthology, IEA based on Atp2a1 (Rno)
- Lepr: implicated, TAS (Lepr<brta>); TAS (Lepr<db>) PMID:16113078; TAS (Lepr<db>) PMID:36863097; 2 more | implicated via orthology, IEA based on LEPR (Hsa); IEA based on LEPR (Hsa), Lepr (Rno)
- Pik3cb: implicated via orthology, IEA based on Pi3K92E (Dme) | marker via orthology, IEA based on PIK3CB (Hsa)
- Adm: marker via orthology, IEA based on ADM (Hsa)
- Cyb5r4: implicated, TAS (Cyb5r4<tm1Hfb>) PMID:15247412 | implicated via orthology, IEA based on CYB5R4 (Hsa)
- Ugt1a6a: marker via orthology, IEA based on Ugt1a6a (Rno)
- Gstm6: implicated via orthology, IEA based on GSTM1 (Hsa)
- Prkn: marker via orthology, IEA based on Prkn (Rno)
- Ncoa6: marker via orthology, IEA based on Ncoa6 (Rno)
- Aldh2: implicated via orthology, IEA based on ALDH2 (Hsa)
- Drd2: implicated via orthology, IEA based on DRD2 (Hsa)
- Cacna1d (calcium channel, voltage-dependent, L type, alpha 1D subunit): implicated via orthology, IEA based on CACNA1D (Hsa) | marker via orthology, IEA based on CACNA1D (Hsa)
- Alox12: marker via orthology, IEA based on ALOX12 (Hsa)
- Apoa5: implicated via orthology, IEA based on APOA5 (Hsa)
- Pcsk2: implicated via orthology, IEA based on PCSK2 (Hsa)
- B2m: marker via orthology, IEA based on B2M (Hsa)
- Dag1: marker via orthology, IEA based on Dag1 (Rno)
- Gstt1: implicated via orthology, IEA based on GSTT1 (Hsa)
- Sirt3: marker via orthology, IEA based on SIRT3 (Hsa)
- Ace (angiotensin I converting enzyme): implicated via orthology, IEA based on ACE (Hsa)
- Mapk8: implicated via orthology, IEA based on MAPK8 (Hsa), Mapk8 (Rno)
- Pon2: implicated via orthology, IEA based on PON2 (Hsa)
- Kcnj2: implicated via orthology, IEA based on KCNJ2 (Hsa)
- Hbb-bh2: implicated via orthology, IEA based on HBB (Hsa)
- Retn: implicated via orthology, IEA based on RETN (Hsa)
- Fasl (Fas ligand): implicated via orthology, IEA based on FASLG (Hsa)
- Fem1b: implicated, TAS (Fem1b<tm1Jfma>) PMID:16024793
- Grin3a (glutamate receptor ionotropic, NMDA3A): marker via orthology, IEA based on Grin3a (Rno)
- Hif1a: marker via orthology, IEA based on HIF1A (Hsa), Hif1a (Rno) | implicated via orthology, IEA based on HIF1A (Hsa)
- Mafa: implicated, TAS (Mafa<tm1Staka>) PMID:15923615 | marker via orthology, IEA based on MAFA (Hsa), Mafa (Rno)

Disease: type 2 diabetes mellitus
A diabetes mellitus that is characterized by high blood sugar, insulin resistance, and relative lack of insulin.
Identifier: DOID:9352
Synonyms: adult-onset diabetes mellitus; diabetes mellitus, noninsulin-dependent, late-onset; Diabetes Mellitus, Type II; Diabetes mellitus with hyperinsulinemia; insulin-resistant diabetes mellitus; Ketosis-Resistant Diabetes Mellitus
Parent terms: is a diabetes mellitus
Child terms with annotated genes: lipoatrophic diabetes mellitus (1); diabetic angiopathy (203)
